# Rzz complex (RZZ)

Organism: Drosophila melanogaster
Source: FlyBase gene groups

Members (3):
- rod (rough deal)
- Zw10 (Zeste-white 10)
- Zwilch (zwilch)

Identifier: FBgg0000096
